# pyrimidine ribonucleotide biosynthetic process

Organism: Escherichia coli K-12
Source: Gene Ontology annotations
Aspect: biological process
Evidence codes: IBA biological aspect of ancestor

The chemical reactions and pathways resulting in the formation of a pyrimidine ribonucleotide, a compound consisting of nucleoside (a pyrimidine base linked to a ribose sugar) esterified with a phosphate group at either the 3' or 5'-hydroxyl group of the sugar.

Genes annotated directly (1):
- pyrD (dihydroorotate dehydrogenase, type 2): involved in, IBA

Further genes annotated to more specific terms (12):
carA, carB, ndk, pyrB, pyrC, pyrE, pyrF, pyrG, pyrH, udk, udp, upp

Identifier: GO:0009220
Synonyms: pyrimidine ribonucleotide anabolism; pyrimidine ribonucleotide biosynthesis; pyrimidine ribonucleotide formation; pyrimidine ribonucleotide synthesis
Parent terms: is a pyrimidine nucleotide biosynthetic process; is a pyrimidine ribonucleotide metabolic process; is a ribonucleotide biosynthetic process
Child terms with annotated genes: UMP biosynthetic process (10); UDP biosynthetic process (1); UTP biosynthetic process (1); CTP biosynthetic process (4); CMP biosynthetic process (1); pyrimidine ribonucleotide salvage (3)
